Gene set: Cervix Carcinoma
Species: Homo sapiens
Database: Harmonizome dataset DisGeNET Gene-Disease Associations
Description: A cervical cancer that is located_in the cervix uteri or located_in the cervical area and that has_material_basis_in abnormally proliferating cells derives_from epithelial cells. (Human Disease Ontology, DOID_2893)
Link: https://www.disgenet.org/browser/0/1/0/C0302592
Set type: disease
Association: gene-disease associations curated from genetic association studies
Measurement: genetic association by data aggregation from genome-wide association and other genetic association studies

Genes (1542):
CD276, PUM2, WNT7A, COMT, KRT19, FOS, EPHB6, NFE2L2, JAM2, PRSS50, TUFT1, CASP7, ID1, HDAC2, TCL1A, HOXA5, PRSS21, MYL5, CD68, CCN2, PTK6, CAV1, ARRDC3, NDUFA13, ROS1,
TAGLN2, PBX3, SLC16A4, EGR2, MYBBP1A, PPBP, HOXA13, SOCS3, LGALS7B, TWIST2, DEFB4A, CTDSPL, PDLIM4, CASZ1, FASLG, AURKA, CDK5, HDAC6, CYP4F3, CEP55, PEBP1, RAD51, SPZ1, TYMS, SLC39A6,
CA12, PRKAA2, CMPK2, SRSF3, CXCL6, LYVE1, STIM1, LILRB2, LRG1, IL1A, SUZ12, GSTM3, SERPINA3, PSEN1, RFC4, ADGRE2, HOXB2, DNMT3L, ABCF2, EFNA2, IL1R1, VHL, MARCHF1, AQP8, SLC12A6,
CCR5, DNM2, NUP93, GEMIN2, SF3B1, SFRP4, CMA1, TLR8, YBX1, SNAI2, DLX1, IL7R, RBL1, GPX3, SNAI1, ST3GAL3, ANXA1, MMP14, CRP, MDK, NDUFS6, EFEMP1, SLC16A1, NR3C1, FSD1L,
MBD4, PLPP1, SDHA, CNNM3, LHFPL4, MEST, MTOR, BRINP1, BMP7, TNFAIP8, CHTOP, SP1, EIF4A3, NKX6-1, TYRP1, ALX1, RAD51B, SOX9, DEFB4B, CD80, EIF5A2, TLR2, MASP2, SKA3, EXOC1,
SLC31A1, AR, CD24, CIBAR1, SEMA4A, RPE65, VDR, SMYD2, LDHA, MAK16, KISS1, TUBA1B, ASTN1, UTF1, ABL1, OGG1, NFATC1, MBL2, NOL7, ADO, NFKB1, ZBTB7C, CD82, PIWIL4, MAPK8IP2,
ROBO2, GGH, SIRT2, PML, MARCHF2, FOXQ1, GNL3, EZH2, CTNNB1, RAP1A, WNT2, MARCHF7, DCAF1, CTLA4, POLR2E, TNFRSF1B, NUMB, IRF1, CADM1, GLB1, MICB, OSCP1, ALDH1A1, PPP1R2C, SYTL2,
TAFA4, TCF7, KCNK3, HPN, IL13, MSRB3, CASP3, TP53BP1, LATS1, CASP14, PRMT8, LRRC8E, PMS2, PIK3CG, TP53INP1, CCN3, VEGFC, WASF2, DCN, CCDC91, BBC3, TRAF4, CSAG3, HLTF, STOM,
HOXA11, SLC9A1, PLG, ETS2, CD47, MSLN, JUND, DUSP3, DKK3, KCNIP1, AKAP4, CBX4, IL23A, HGF, HIC1, CASP8, SLN, MLH3, GEMIN4, RHBDF1, CKAP4, CD53, ATIC, CDKN2A, HECW2,
DHX9, ICAM3, BAG1, PSMD2, FOXC2, CRIP1, MRTFA, BECN1, CEP43, CD38, CENPM, MACC1, SPRY4, TNFSF9, ERCC2, PXN, AHSA1, CUL4B, URI1, CACNA2D2, PKM, ACTN4, PIK3CB, ABCC4, ID4,
MMP2, TACC3, COMMD3-BMI1, KLF13, SIRT7, RGCC, PTCH1, IRF6, SPA17, ITGA5, DVL1, AXIN1, MIB1, ASAP1, NDUFB8, CD36, CCDC3, ANPEP, MST1, ANXA6, TNF, TIMP2, ESRP1, FABP5, SIM1,
PPP3CA, REV3L, HOXC8, PA2G4, S100A1, YIPF5, ATP8A2, CXCR4, PPARG, PAX2, ST14, IL2, IER3, HOXA9, MAP3K7, MTHFR, APOBEC3B, PTGER3, ACE, XRCC6, TPM1, HK2, ADCYAP1, MBD5, PIN1,
ABCC3, NXF1, PLXNB1, TKTL1, ELF1, PPP1R7, SYCP2, STAT2, SASH1, TM7SF2, MOK, STC1, IL17D, PSMB10, GPC3, DEFB104B, IL16, FOLR1, S100A9, CDH1, MSX2, STK11, ECM1, RPAIN, TIMM8A,
ACTB, SYCP3, TSG101, P2RX7, PRPF31, FOXC1, FZD7, ABCG2, BRD7, CYP19A1, RECK, NEUROD1, TWIST1, CDK6, CXCL8, CDKN1B, PLPPR5, IGF1R, CASP10, DNMT3B, ZNF692, SEMA6A, ROBO1, CSRP1, ASCC1,
XRCC3, HP, PSMA1, MTPAP, BLACAT1, GPER1, KRT13, MYO1B, KIF4A, FOXO1, CDK4, PARP1, NR0B2, PPIA, ZNF281, TRIM29, HLA-C, ST3GAL4, CHI3L1, VHLL, PDLIM7, FHIT, TCF7L2, BCL2L2, PLP2,
ENTPD1, REV1, VTCN1, GFI1, TLR4, HLA-DQB2, AMOTL1, KLF10, ARL6IP1, B4GALT3, POLDIP2, ADAM10, ITPR3, TIMP1, UVRAG, CD163, NDNF, NUCLEOLIN, GSTP1, ERCC1, MRPL36, KLC4, PRKAB1, LIMD1, SCYL1,
MMUT, LETMD1, CIP2A, HPGDS, PNPLA1, APTX, EZR, ST6GALNAC5, GRAP2, IER5, POU5F1, ERBB4, TRIM44, MRC1, ABCA4, IL18R1, SLC13A2, ZIC2, PSMC1, HLA-A, FUNDC1, MMP7, BRMS1, ITGAV, KLRC4-KLRK1,
TMED7-TICAM2, PRMT5, STK17A, URGCP, EPO, MAPK1, GSK3B, HOXC6, PTGS2, CCT4, FOXM1, RRS1, PTPN13, DLL4, KLK1, FLT3LG, GH1, RBBP6, SNAP23, IL6ST, GAPDH, MYLIP, TXN, C1QBP, FOXA2,
ANKRD40CL, MRPS30, FOXG1, WNT6, BMI1, CYB5D2, PLAU, HMOX1, HCFC1R1, ARHGAP1, POU2F1, NDC80, IL12A, CRYZ, PTBP1, CCL2, TAP1, EPCAM, ALK, ABCB1, PAK4, JUN, NDRG1, HOXB8, RIPK4,
ISG15, CFTR, PECAM1, NR0B1, NPM1, GSTM1, MAP2K3, SLC52A3, LAMB3, FPR1, RECQL4, SLIT2, PDK1, CCAR1, FSHR, GPNMB, CLCN3, STOML2, MTA2, TMSB15A, CAT, PRKN, GABPA, TFPI2, SCAF11,
CXCL5, GATAD2B, ANXA2, POU4F1, POU3F3, TRIM59, SEM1, ATR, KCNA1, IL6R, TENT4A, HOXD9, CDKN3, HTRA2, KLF1, ASAP2, FRAT1, CSN2, FANCF, CDH13, UBE2S, KLK10, MUC4, FBXW7, PGD,
KPNB1, PAX1, IL33, FOSB, CTSB, SHARPIN, DDX53, TIPE1, RRM2B, FGFR3, BANF1, TIMELESS, WEE1, LYPD5, MYBL2, ACKR3, KL, THOP1, AKR1B10, THBD, CCNA2, CCL7, GSTK1, GOLM1, MCM4,
PGR, ITGA4, BCL2L11, SIX1, PINX1, VCP, SDHD, SLC52A1, PSMB8, IL1B, RAP2B, SRSF1, HSPB1, HSP90AA1, BIRC2, PLAAT1, MCM5, XPO1, COASY, MEPE, SPINT2, BRD4, SMAD7, NPAT, RAB40B,
HMGA1, ITGA2B, HLA-DQA1, BDKRB2, FCGR3A, GSN, ARID1A, GALNT7, AMHR2, MBD2, TP53, PRDX2, SLCO6A1, CALN1, COX5A, ADM, CCDC54, PRLR, SOX4, LPAR3, MFAP5, ZEB2, MAP3K11, PDCD1, DAB2,
RIPK1, L1CAM, LGMN, FBXW11, IL17F, LDOC1, MLXIP, KCNH1, DNMT1, OCA2, DPH1, TPX2, SEMA3C, TBC1D9, PSG5, KLRK1, RARA, APC, IGF2R, PSMA7, LTA, FOXO3, KEAP1, BNIP1, IFNA1,
MBNL1, IDO1, MT-CO2, HNRNPA2B1, APOB, TMED7, PTK2, CD34, RASSF1, WNT5A, PSMD4, MAPK6, MCM7, DHCR24, IL24, EIF4A1, LIG4, PPP1R13L, RAB5A, FBXL5, HIF1A, NR1H2, ATXN7L3, UHRF1, HSPA4,
XRCC5, ADAM9, MDC1, GREM1, CTAG1B, HSPA5, ESRRA, FGFR4, FOXP3, NHERF1, PAX8, MAPK3, SERPINE1, TRAF6, GADD45A, ITPKC, NOS1, RASGRF1, PIP5KL1, FHL2, REXO1, STAT1, AJUBA, ELP1, NAT2,
CPOX, CDKN1A, ESR1, GINS2, FLG, RB1, ITIH5, ANGPTL4, DDX5, FOXP2, ITGA6, IAPP, MSH2, DDT, TERT, CXCR2, LMX1A, UGCG, HMGB2, MUC16, EIF3A, SKP2, NDRG2, HSP90B1, MGLL,
SYK, SEMA5A, RASSF2, PRKCD, SERPINB4, SCO2, RAB39A, LGALS7, EGR1, CA11, AKT2, TMC6, NEBL, STAT3, KLK8, COL11A2, HSPB2, ZNF350, WIF1, TTR, RAB3GAP2, DNAJC8, SMAD3, S100A4, RELA,
DEK, CHAF1A, IL27, IGFBP3, GATC, TNFRSF10C, IFNB1, STAT5A, KAT2A, SLC2A1, INPP4B, RBP1, SRSF10, STIL, MAGT1, PRL, SPAG5, FOXP1, PIK3R4, DAPK1, OSBP, AFAP1, CKAP2, GRB7, CPE,
ATG12, PDXP, PAPOLA, EPAS1, GFM1, CFDP1, PHOX2A, APEX1, TFRC, RBM19, ERCC5, CPVL, BMP4, AGFG1, TRAF3, CEP131, KIN, CREM, FGF2, LGALS1, MAP2K7, CRH, SH3BP1, RHCG, PTX3,
PYCARD, SMAD2, REG3A, MEN1, SIAH1, PSCA, PLOD2, B3GNT3, HSF1, USO1, HNF1A, BCL10, SZRD1, KHDRBS1, RPS6KB1, SMUG1, FOXL2, AGR2, MAP4K4, S100A11, PAX3, COX8A, CYP2D6, CCDC34, NQO1,
RAB11FIP3, GHR, SEC14L2, CSAG2, KLF6, PLK1, IFI27, ADGRE5, MICA, MMP15, KDR, RASA1, MGMT, AKT1, SLC39A7, LOX, CD83, PTPN6, NME1, PRSS55, BASP1, AHI1, CA2, SATB1, XAF1,
HLA-G, CDC7, TAT, SOCS6, ALPI, BRCC3, DPP8, LCN2, IL4R, SLC6A6, S100B, MSX1, GOT1, HMMR, TAP2, POLD3, IL4, HMBOX1, WNK1, TMSB15B, IRF3, CDCA8, CYP2E1, TOP1, ACTL6A,
ESR2, RUNX2, SOX14, CTAG1A, DIABLO, SPAG9, MCAT, GLI1, ZHX1, HNRNPA1, LBR, CXCR3, EPHA2, PSMB4, SIRT3, UBB, JAK3, SMS, MTLN, ATF1, CTSL, EIF4E, CELF6, BLCAP, ATG7,
FZD4, CISH, ZNF268, MINDY4, DAP, NR2F6, PTPN11, BSG, EPHB2, BRCA1, CBX7, IFNL3, LONP2, JAG1, CCNB1, F3, MCTS1, DCK, NR4A2, LARP6, SOX17, ADAMTS18, IGF1, EIF3F, CHFR,
TBPL1, SALL3, CCR2, CD274, UBE2C, POLI, ELK1, SETD2, ICMT, HLA-DQB1, FGFR2, PC, GNA12, SPP1, SOX11, MAL, GIPC1, SOX2, AIFM1, LEP, MAP3K5, CDK2, TNFSF14, RNASE4, ENG,
SEMA4D, IL18, NCOA3, SRSF9, AIMP2, CTHRC1, LOXL2, RARB, RHOC, CDK1, SLC13A5, XRCC2, HPSE2, BAP1, HLA-E, VIM, CDX1, IL1R2, NR4A1, MAPK8, USP22, VEGFA, STAT6, PLAAT4, CCNI,
MECP2, SCN1A, TERF2, EGF, SLC12A9, PTPA, RACK1, CYP1B1, SYT1, RHBDF2, API5, TNFSF10, ADGRV1, TNFRSF4, ZNF84, CXCL12, ALB, RAB11A, ZFP42, DICER1, PIK3CA, S100A16, BNIP3, UBE2E2, EXO1,
PSMB9, WWOX, STMN1, HLA-DRB1, SOX1, UCHL1, HS3ST2, ENOX2, STING1, HBEGF, MFAP1, TIMP3, KLF5, TCF4, SMAD4, APEH, RNASEL, PIAS3, PDPN, PPM1D, JAM3, FLT4, FANCD2, PTK7, ZSCAN1,
SPRY1, SPARC, NNMT, EGFR, OR2AG1, YAP1, SIRT1, E2F3, XIAP, G6PD, SOCS1, SMN2, YWHAZ, HMGA2, SLC5A5, TRIM28, CCL16, MNX1, ZEB1, AKIP1, CD40, MAP2, ACP3, SMC5, HLA-DPB1,
FSD1, RAF1, SEL1L, SFRP2, CNR1, RBMS3, SFRP1, TONSL, TAPBP, BRCA2, KRT14, F2RL1, AKNA, ARHGEF7, PRDM5, OTUD5, RXFP3, CRISP2, NOTCH1, PID1, LGALS9, TIAM1, CDC42, CTSS, GNAO1,
LHX8, NBPF1, KRT17, TNFAIP2, RNASE3, TMC8, ANGPT1, CEBPD, EDN1, GZMB, ATXN1, FUS, DEFB104A, GRHL2, PRDM2, PAPOLG, AMH, SOAT1, EPS8, FRK, NOL4, AIF1, CCK, WNT11, SERPINA1,
NBN, TET1, PPARA, FABP4, WNT2B, CXCL10, RBM45, METAP2, MMP11, AQP1, MPO, AGO2, MDM4, ST7L, PCDH10, KRAS, HPSE, GABRB1, NT5E, TACSTD2, TAX1BP3, MSI1, SACK1H, EGLN1, UBE2L6,
MAPK10, GRN, TLR9, ZBTB7A, CEBPA, FN1, BCHE, MSI2, PTK2B, DNLZ, APRT, INO80, FKBP14, TGFBR1, KMT5A, FANCC, PNO1, AKTIP, MLH1, CYBA, NANOG, ROCK1, LGR5, AIM2, MZF1,
HLA-DOA, FLT1, JAK2, RBM5, TXNIP, ACVR1, TRPM7, PARP2, THBS1, CA9, ERAP1, HSPB3, P4HA2, MDM2, CSF1R, CD44, BCL2A1, ADIPOQ, SMARCA4, RUVBL1, MMP9, ETS1, NCK1, SLC1A5, TRAP,
ILF2, MTREX, IFNA13, UBE2B, IL10, MLXIPL, NSD2, CMPK1, MCM2, RBBP4, PEG3, SLC6A14, MTRR, MMP13, YY1, SLC25A20, HGFAC, ITGA9, FEN1, CSF1, KLF4, PTGS1, MED19, XPNPEP2, IGF2BP1,
ASRGL1, FOXA1, NCOA5, HAVCR2, KNG1, RTRAF, RCC1, TMEM238L, MYC, NFKBIA, ADAR, ATAD1, LPAR2, DCUN1D1, BHMT, PSMD9, BCL2, RNF34, DROSHA, LHPP, SERPIND1, SCGB2A2, TYMP, ALPP, SPARCL1,
INHA, RPS19, PRKAA1, RAB14, UBE3A, IL1RN, ERBB3, RALA, CD28, TRIO, GOLPH3L, HOXB13, TNFRSF11A, EPHA3, EFEMP2, GATA3, CLDN6, TSC22D1, APOBEC3G, IL37, EBI3, THBS2, SNCG, KIF20A, IFNG,
TLR3, IFITM1, NHERF2, JUNB, GDF15, NT5C2, BTG3, AGER, CKS2, NPTX1, TBL1XR1, FEZF1, AKR1C3, ADH1C, HRAS, STAT5B, CALR, PTTG1, LTBP3, ARHGAP24, ZAR1, SEPTIN9, KAT5, BDNF, SLC46A2,
MTDH, SRRM2, OGN, FLNB, ST6GAL1, HDAC8, CALCR, FBP1, KMT2B, SEC62, PPP1R1C, CHRNA4, IGFBP5, MASP1, WNT4, CLPTM1L, MKI67, HMGB3, RHOB, TBP, IL12B, GLI3, TKT, CD55, LAMP3,
CYBB, NELL1, LIPA, FOXF2, FTO, LTO1, EMC6, LDLR, LIF, TMEM54, E2F1, STS, CRK, GJB1, OPCML, ATAD2, NOTCH3, SMN1, SPHK1, CDKN2B, ELOF1, TWSG1, CTR9, REM1, SCN8A,
POU5F1B, MYDGF, NRP1, ABL2, SERPINF1, SESN2, DCTN6, OCLN, MUTYH, ATN1, REN, NUSAP1, ZFP36, SERPINB3, ZBTB33, ERBB2, CRKL, TGFB1, CCND1, SMC1A, CDK9, PPP2R1B, AXL, MAPK14, MUC1,
RNF19A, CDK7, ARF1, POU2F3, PDIA3, FOSL1, SDC1, TRIM62, BAG3, CARD8, CTCF, RUBCNL, SFN, FRZB, PTPN9, MARCHF8, FAS, FSCN1, TNFRSF6B, CDC25C, MMP1, BAX, MCL1, NEDD9, EIF4G2,
IGF2, SNCB, PPIP5K1, VWA5A, GPX2, MYPOP, MTR, THBS4, SGK1, WDR20, HOXB7, ZNRD2, ENPEP, HMGB1, LGALS3, ING4, CEACAM7, MYOD1, MAP2K4, WNT10B, DNMT3A, TRIM24, ANGPT2, NRIP1, LYN,
CDC20, CEACAM3, LNPEP, SPRY2, PBXIP1, LAPTM4B, PLSCR1, FOXD1, ARAP3, ZNF331, PLK2, DEFB103A, DEFB103B, CLU, MFN2, HPGD, GSTT1, S100A7, SLC16A3, ZNF671, PLIN3, CCL22, RIF1, ESS2, EIF4EBP3,
SALL4, BRIP1, IFIT1, TGFBR2, MEF2D, CLDN1, TDO2, NR1I2, CDC25A, MIA, TRIAP1, QKI, POSTN, VPS53, STT3A, TP73, TUSC2, KDM3A, MELK, COPS6, EPHX1, IL17A, HOXA1, XRCC1, PSG2,
ROBO3, IL1RAP, PRDX3, FZD2, SSRP1, HCFC1, ATP7A, CTSG, PTGER4, TRIM3, RITA1, PMEL, RPS6KA4, TCF3, RNASEH2A, ZMAT3, PIK3CD, MELTF, ZNF582, TP63, RASSF8, TCF7L1, CHEK1, AHDC1, TMEM132D,
CDKL2, SRF, MTA1, CAVIN1, TRIP4, MPG, TXNDC5, CBX8, SLC6A8, MAP3K3, GCNT2, ANXA5, FANCL, TICAM2, ERCC4, KDM2A, NLRP2, NACC1, TUG1, CDC6, LIG1, EI24, PLA2G4A, HOXC10, BIRC3,
CCL19, AP5M1, HLA-B, NRP2, CEACAM5, TNFRSF10D, PTPN14, CLEC10A, MET, PTN, NOP53, NCKIPSD, PCNA, PGRMC1, PIK3R3, STC2, PPP1R1A, HIPK1, ICAM1, GORASP1, ROCK2, CYP1A1, CKB, RPS12, KMT2D,
NES, CCNA1, TSLP, RAD52, PROM1, ERO1A, CFLAR, CCN1, RRM2, BCAP31, RAC1, NR2C2, FANCA, CASP12, IFNA17, LRPPRC, YOD1, ARHGAP17, KDM4A, ZG16B, CMTM5, RPSA, RRAS, RAD21, CCR6,
MCM10, RNH1, USP7, CKLF, PAK5, LAMTOR5, VPS51, GLI2, PLAA, SFMBT1, TIPARP, PTEN, PDAP1, CCN4, IL6, CD46, ATM
